RNA endonuclease activity producing 5'-phosphomonoesters, hydrolytic mechanism
Homo sapiens, Gene Ontology annotations

Catalysis of the hydrolysis of ester linkages within ribonucleic acids by creating internal breaks to yield 5'-phosphomonoesters.

Identifier: GO:0016891
Synonyms: endoribonuclease activity, producing 5'-phosphomonoesters
Parent terms: is a RNA endonuclease activity; is a hydrolase activity, acting on ester bonds
Child terms with annotated genes: RNA-DNA hybrid ribonuclease activity (17); ribonuclease III activity (2); ribonuclease P activity (16); RNA lariat debranching enzyme activity (1); ribonuclease E activity (1); 3'-tRNA processing endoribonuclease activity (2); endoribonuclease activity, cleaving siRNA-paired mRNA (1); endoribonuclease activity, cleaving miRNA-paired mRNA (2); phosphodiesterase decapping endonuclease activity (2)
Aspect: molecular function
Evidence codes: IBA biological aspect of ancestor; IDA direct assay; IEA electronic annotation

Genes annotated directly (5):
- ELAC1 (elaC ribonuclease Z 1): enables, IEA
- PLD6 (phospholipase D family member 6): enables, IBA
- ENDOV (endonuclease V): enables, IDA PMID:23912683; IDA PMID:23912718; IDA PMID:27573237; IDA PMID:3170309; 1 more
- AGO2 (argonaute RISC catalytic component 2): enables, IEA
- DICER1 (dicer 1, ribonuclease III): enables, IEA

Complexes and other annotated entities (2):
- Nuclear exosome complex, DIS3-EXOSC10 variant: enables, IDA PMID:20531386
- Exosome complex, DIS3 variant: enables, IDA PMID:20531386

Further genes annotated to more specific terms (40):
ERVK-18, Homo sapiens (human) ribonuclease P RNA component H1, RPP30, FEN1, Homo sapiens (human) HSALNT0375533, PPP1R8, RNASEH2A, ERVK-11, RPP40, NUDT12, RPPH1, NYNRIN, HERVK_113, ERVK-6, RPP14, POP1, Homo sapiens (human) HSALNT0375532, EXO1, A0AAQ5BHU3, RPP25, ELAC2, DBR1, ERVK-7, PRORP, ERVK-25,
ERVK-10, POP5, DROSHA, RNASEH1, Homo sapiens (human) ncRNA, RPP21, ERVK-8, NUDT16, POP4, ERVK-9, ERVK-19, POP7, AGO3, RPP38, APEX1
